# congenital myasthenic syndrome 10

Organism: Mus musculus
Source: Alliance of Genome Resources disease annotations
Evidence codes: IEA electronic annotation; TAS traceable author statement

A congenital myasthenic syndrome characterized by autosomal recessive inheritance of a postsynaptic defect affecting endplate maintenance of the NMJ and development of limb-girdle weakness in the first decade of life that has material basis in homozygous or compound heterozygous mutation in the DOK7 gene on chromosome 4p16.

Associated genes (1):
- Dok7 (docking protein 7): implicated, TAS (Dok7<tm2Yyam>) PMID:25237101 | implicated via orthology, IEA based on DOK7 (Hsa)

Identifier: DOID:0110668
Synonyms: CMS10; CMS Ib; congenital muscular dystrophy merosin-positive; congenital myasthenic syndrome type Ib; LGM
Parent terms: is a congenital muscular dystrophy; is a autosomal recessive disease; is a congenital myasthenic syndrome
